# 57477-39-1

Organism: Homo sapiens
Source: DSigDB
Evidence: PubChem bioassay activity

Targets (3):
- CYP1A2 (cytochrome P450 family 1 subfamily A member 2)
- GLS (glutaminase): Potency 1.2589 uM
- DRD1 (dopamine receptor D1): Potency 6.3096 uM
